Organism: Xenopus tropicalis
Source: Gene Ontology annotations
Aspect: biological process
Evidence codes: IBA biological aspect of ancestor

Genes annotated directly (3):
- eppk1 (epiplakin 1): involved in, IBA
- nefh (neurofilament heavy chain): involved in, IBA
- pkp2 (plakophilin 2): involved in, IBA

Further genes annotated to more specific terms (2):
nefm, nefl

GO term: intermediate filament bundle assembly
The formation of the bundles of intermediate filaments. Intermediate filament-associated proteins (IFAPs) cross-link intermediate filaments with one another, forming a bundle or a network, and with other cell structures, including the plasma membrane. The organization of intermediate filaments and their supportive function in various cells types depends in large part on their linkage to other cell structures via IFAPs.
Identifier: GO:0045110
Parent terms: is a cellular component assembly; is a intermediate filament organization
Child terms with annotated genes: neurofilament bundle assembly (2)
